Organism: Mus musculus
Source: miEAA, miRWalk Organs mature

microRNAs (1):
mmu-miR-34a-5p

microRNA set: Cerebral Cortex
